PRDM5 (PR/SET domain 5)
Homo sapiens, ChEA3 tissue library, pancreas

Content: genes co-expressed with the factor in samples of this tissue

Co-expressed genes (300):
POM121L14P, FKBP4P6, CTB-88F18.2, RP11-47G4.1, ZFRP1, AL356289.1, BEND3P2, OR10AE1P, ELK2BP, ZNF735, SLC25A6P3, RP5-837M10.1, RP3-472M2.2, GPATCH11P1, RP11-225N10.3, RP11-791G16.4, PIGPP2, RP11-1082L8.1, YBX1P3, FCF1P5, RP11-101E19.8, RP11-10F11.2, CTD-2119L1.1, SLC25A15P2, RP11-57B24.2,
RP11-58H15.3, RP11-182N22.7, RNASE8, GPR137C, SPHAR, UBE2CP1, CTB-50E14.5, RP5-1053E7.3, RP11-162I7.2, RP11-32B5.2, RP1-319M7.2, PIGPP3, PTTG1P1, RP11-293D9.2, NIFKP2, RPL23AP78, AC013429.4, RP11-665C16.1, RP11-341D18.6, ZNF736P6Y, RP11-88E18.1, FAM8A3P, RPL21P109, RP11-953B20.2, RP11-760D2.4,
CHCHD3P3, RP11-214J9.1, RPL21P129, ZNF736P5Y, RPL21P47, RP11-361A23.2, RP1-101G11.2, RPL23AP50, ZNF725P, FAM220BP, GRAMD4P7, ADAM7, HIGD1AP14, ST13P16, IL2, RP4-607J2.1, RPL21P75, RP11-557F20.2, ADH5P2, ZNF91, CTB-1I21.2, RP11-317B3.2, KLHL2P1, CLIC1P1, ST13P15,
CTD-2272G21.2, RP11-73M18.11, ZNF679, RP11-175B9.3, RP11-569A2.2, METTL15P3, SMARCE1P2, RP11-203L2.3, RP11-959F10.5, CTD-2015H6.2, CNOT7P2, RP1-281H8.3, RP11-536C10.12, RP1-102G20.4, RP11-813P10.2, BTBD10P2, CTC-250P20.1, RP3-399J4.1, RP11-81H14.3, NPM1P32, RP11-58A17.2, ZNF479, MAPK6P2, ATP5PBP1, ZNF728,
GAPDHP76, CTD-2122P11.1, PDXDC2P, ST13P21, RP11-372K20.1, TPT1P14, GGTLC2, RP11-629O4.1, RP11-136C24.1, RPS4XP18, RAP1AP, TMED11P, MAGOH2P, RP11-56H16.1, RP4-792G4.3, AC027612.1, PDLIM1P1, PRELID3BP10, HNRNPA1P66, RP13-346H10.2, CTD-3018O17.6, RP11-274J15.2, HNRNPA1P7, RP5-933K21.2, RP11-454P7.1,
ADGRE4P, POU4F2, RP11-325E14.2, SLC2A3P4, AC010412.1, AC022405.1, AC002519.6, RP11-760D2.13, ADH5P3, RP11-365D23.4, RP11-430C7.2, GLULP4, LARP1P1, ENPP7P12, RPS26P3, RP11-19G24.1, RPL21P106, RP11-641A6.5, RPL23AP18, CTD-2116N17.1, MSTN, RP3-355L5.3, TRDMT1, BTBD10P1, IPO7P1,
PHF2P2, RP3-509I19.1, HNRNPA1P57, GDI2P1, RP11-204C16.4, VDAC2P1, TLK1P1, CDC42P2, VPS26AP1, KRASP1, RPL21P110, RAP1BP3, RPS27AP2, BNIP3P25, RP11-112N19.1, ZNF638, ACSM6, XXBAC-B562F10.12, RP11-177C12.4, CTD-2571L23.9, RPL21P66, RP11-117N2.2, EEF1A1P5, RPL21P103, SPATA2P1,
AC002069.6, HERC2P10, RPL21P136, RPL23AP73, RP5-1021I20.4, RPL7P45, CDC42P5, YWHAZP7, ST13P13, RP4-814D15.1, AC013474.4, PDE7B, CTAGE14P, SF3A3P1, RP11-11C20.1, RGPD4, ADH5P4, CTAGE15, MTND2P32, RP11-420A21.1, RPL21P71, RBMXP1, RP11-536C10.1, RP11-444J21.2, KRT8P28,
RP11-62E14.2, MTCYBP14, RP11-73B8.1, RP11-423F24.3, ST13P10, RP11-432B6.3, RPL23AP52, NPM1P10, NPM1P27, CROCCP5, TOMM20P1, STPG2, EFCAB10, ST13P19, PCDHGC5, C10orf105, HNRNPCP10, RPL29P33, RPL23AP31, THUMPD1, CYCSP23, HSPD1P8, AC006445.7, ZNF568, CTD-2244C20.1,
AC091492.2, ACTG1P18, ZNF708, ST13P20, NFYAP1, HCRTR1, RPS6P22, CHCHD3P1, RPL23AP95, RP11-340I6.6, ZNF43, KRT8P25, RP11-9D8.1, RPL29P22, RP11-355K23B.1, BCLAF1P2, RPL35P9, WDR17, RPL7P25, RP11-566K19.8, EEF1A1P29, FTH1P20, AC073610.5, RPL21P126, GABRA6,
RP3-347M6.2, THAP12P9, TFAMP1, CTD-2313J17.3, RPL23AP38, PALM2AKAP2, SLC9C1, HS6ST1P1, CYP4F60P, RPL7P58, RP11-760D2.7, SLC10A1, TNPO1P3, RPS26P47, RP11-69M1.3, AC007318.5, TTC23L, RPL21P134, RP11-539G18.1, RP3-522P13.1, RP11-484L7.1, RP11-129H15.4, SAMD7, MTND1P32, H2BP1,
RPL21P43, HNRNPA1P5, BP-2189O9.2, RP11-1042B17.1, PABPC1P2, ATP5F1CP1, AC092835.2, TTLL2, RAP1BP2, SINHCAFP1, RPL5P26, RPS7P15, MORF4L1P5, RPL21P42, C6orf163, RPL21P33, HNRNPA1P71, RP11-254A17.1, RP11-30L15.4, EMILIN3, RP11-262D11.2, ZNF676, HNRNPCL1, AC007325.1, CTD-2285G11.1
